PD191568
Homo sapiens, Probes & Drugs

Targets (4):
- GYRB: biochemical pActivity 4.68
- SCN4A (sodium voltage-gated channel alpha subunit 4): biochemical pActivity 4.8
- GYRA: biochemical pActivity 4.68
- SCN9A (sodium voltage-gated channel alpha subunit 9): biochemical pActivity 4.54
